SoxR iModulon
Pseudomonas aeruginosa PAO1, iModulonDB, dataset precise411

Regulator: SoxR
Function: RND efflux pump
Category: Antibiotic Resistance
Overlap with the known regulon: precision 75%, recall 86%
Method: independent component analysis of an RNA expression compendium
Expression variance explained: 0.22%

Member genes:
- PA0848: alkyl hydroperoxide reductase [Post-translational modification, protein turnover,and chaperones]
- PA2274: hypothetical protein
- PA2275: alcohol dehydrogenase [Energy production and conversion]
- PA3718: major facilitator superfamily transporter [Amino acid transport and metabolism]
- mexG (PA4205): hypothetical protein [Function unknown]
- mexH (PA4206): resistance-nodulation-cell division (RND) efflux membrane fusion protein [Cell wall/membrane/envelope biogenesis]
- mexI (PA4207): resistance-nodulation-cell division (RND) efflux transporter [Intracellular trafficking, secretion, and vesicular transport]
- opmD (PA4208): hypothetical protein [Cell wall/membrane/envelope biogenesis]
